Conus suturatus: curated Gene Ontology annotations
Source: UniProt-GOA
Evidence codes: EXP inferred from experiment

extracellular region (cellular component, GO:0005576)
- P0DL67 (Delta-conotoxin SuVIA): located in, EXP PMID:26156767
